Gene list: stransferase
Species: Homo sapiens
Database: Harmonizome dataset GeneRIF Biological Term Annotations
Set type: biological term
Association: gene-biological term associations from literature-supported statements describing functions of genes
Measurement: association by literature curation

Genes (46):
- MGST1 (microsomal glutathione S-transferase 1)
- CYP2E1 (cytochrome P450 family 2 subfamily E member 1)
- GSTK1 (glutathione S-transferase kappa 1)
- GSTT2 (glutathione S-transferase theta 2 (gene/pseudogene))
- GSTM3 (glutathione S-transferase mu 3)
- UMOD (uromodulin)
- NQO1 (NAD(P)H quinone dehydrogenase 1)
- GSTA3 (glutathione S-transferase alpha 3)
- SPTBN5 (spectrin beta, non-erythrocytic 5)
- GSTM2 (glutathione S-transferase mu 2)
- USP9X (ubiquitin specific peptidase 9 X-linked)
- ESR2 (estrogen receptor 2)
- GSTT1 (glutathione S-transferase theta 1)
- NFE2L2 (NFE2 like bZIP transcription factor 2)
- GSTM4 (glutathione S-transferase mu 4)
- RARB (retinoic acid receptor beta)
- DAPK1 (death associated protein kinase 1)
- GSTO1 (glutathione S-transferase omega 1)
- TIAM1 (TIAM Rac1 associated GEF 1)
- MAP3K5 (mitogen-activated protein kinase kinase kinase 5)
- MTHFR (methylenetetrahydrofolate reductase)
- NRDC (nardilysin convertase)
- GSTP1 (glutathione S-transferase pi 1)
- HMOX1 (heme oxygenase 1)
- NR5A1 (nuclear receptor subfamily 5 group A member 1)
- NOS3 (nitric oxide synthase 3)
- CLIC1 (CLIC family member 1)
- ERBB2 (erb-b2 receptor tyrosine kinase 2)
- MBD2 (methyl-CpG binding domain protein 2)
- GSTO2 (glutathione S-transferase omega 2)
- TP53 (tumor protein p53)
- GSTA4 (glutathione S-transferase alpha 4)
- GSTA2 (glutathione S-transferase alpha 2)
- MGMT (O-6-methylguanine-DNA methyltransferase)
- GSTM1 (glutathione S-transferase mu 1)
- EPHX1 (epoxide hydrolase 1)
- ERCC1 (ERCC excision repair 1, endonuclease non-catalytic subunit)
- CDKN2A (cyclin dependent kinase inhibitor 2A)
- IL1A (interleukin 1 alpha)
- CYP1A1 (cytochrome P450 family 1 subfamily A member 1)
- GSTA1 (glutathione S-transferase alpha 1)
- SERPINB5 (serpin family B member 5)
- ABCB1 (ATP binding cassette subfamily B member 1)
- AS3MT (arsenite methyltransferase)
- PON1 (paraoxonase 1)
- GSTZ1 (glutathione S-transferase zeta 1)
